Organism: Homo sapiens
Source: miEAA, NPInter mature

microRNAs (80):
hsa-miR-664a-3p hsa-miR-1283 hsa-miR-548m hsa-miR-30b-3p hsa-miR-944 hsa-miR-3149 hsa-miR-548h-5p hsa-miR-3065-3p hsa-miR-223-3p hsa-miR-4306 hsa-miR-139-3p hsa-miR-125a-3p hsa-miR-548a-5p hsa-miR-191-3p hsa-miR-548j-5p hsa-miR-16-1-3p hsa-miR-548w hsa-miR-9-3p hsa-miR-216a-3p hsa-miR-587 hsa-miR-185-3p hsa-miR-3064-3p hsa-miR-548u hsa-miR-548d-3p hsa-miR-548b-3p
hsa-miR-4255 hsa-miR-27b-3p hsa-miR-31-3p hsa-miR-340-3p hsa-miR-429 hsa-miR-3164 hsa-miR-30c-1-3p hsa-miR-30d-3p hsa-miR-4319 hsa-miR-629-3p hsa-miR-1323 hsa-miR-543 hsa-miR-128-3p hsa-miR-3119 hsa-miR-4262 hsa-miR-144-3p hsa-miR-101-3p hsa-miR-222-3p hsa-miR-140-3p hsa-miR-221-3p hsa-miR-181c-3p hsa-miR-2052 hsa-miR-203a-3p hsa-miR-125b-1-3p hsa-miR-508-3p
hsa-miR-4307 hsa-miR-27a-3p hsa-miR-660-5p hsa-miR-548c-3p hsa-miR-136-3p hsa-miR-485-3p hsa-miR-206 hsa-miR-371a-3p hsa-miR-181a-3p hsa-miR-454-3p hsa-miR-204-3p hsa-miR-30e-3p hsa-miR-149-3p hsa-miR-6504-3p hsa-miR-181d-5p hsa-miR-1-3p hsa-miR-3681-3p hsa-miR-183-3p hsa-miR-30a-3p hsa-miR-4304 hsa-miR-384 hsa-miR-181b-5p hsa-miR-194-5p hsa-miR-590-3p hsa-miR-1272
hsa-miR-548i hsa-miR-668-3p hsa-miR-559 hsa-miR-3117-3p hsa-miR-3163

microRNA set: LIFR
